Compound: BENAZEPRIL HYDROCHLORIDE
Species: Homo sapiens
Database: DSigDB
Evidence: approved drug, PubChem bioassay activity

Targets (9):
- TDP1 (tyrosyl-DNA phosphodiesterase 1): Potency 21.136 uM
- HSPB1 (heat shock protein family B (small) member 1): Ratio Potency (uM) 29.847 uM
- ESR1 (estrogen receptor 1): Potency 14.9601 uM
- ACE (angiotensin I converting enzyme)
- TP53 (tumor protein p53): Potency 14.9601 uM; Ratio Potency (uM) 18.8336 uM
- CYP19A1 (cytochrome P450 family 19 subfamily A member 1): Potency 14.9601 uM
- PPARD (peroxisome proliferator activated receptor delta): Ratio Potency (uM) 11.8823 uM
- AR (androgen receptor): Potency 21.3138 uM; Ratio Potency (uM) 22.1476 uM; AR Potency (uM) 33.4915 uM
- NR1H4 (nuclear receptor subfamily 1 group H member 4): Ratio Potency (uM) 12.5864 uM
